# increased susceptibility to dopaminergic neuron neurotoxicity

Organism: Mus musculus
Source: Mouse Genome Informatics, Mammalian Phenotype annotations of single-gene genotypes

greater than normal amount of dopaminergic neuronal cell death following exposure to a neurotoxic compound, such as MPTP-induced cell death occurring through interference in mitochondrial metabolism

Genes whose perturbation gives this phenotype (13):
- Mir425 (microRNA 425): Mir425<em1Nju>/Mir425<+> PMID:31383850
- Slc18a2 (solute carrier family 18 (vesicular monoamine), member 2): Slc18a2<tm1Uhl>/Slc18a2<+> PMID:9275230; Slc18a2<tm2Kmo>/Slc18a2<tm2Kmo> PMID:11463816
- Ndfip1 (Nedd4 family interacting protein 1): Ndfip1<tm1.1Sest>/Ndfip1<tm1.1Sest> PMID:24475238
- Il6 (interleukin 6): Il6<tm1Mur>/Il6<tm1Mur> PMID:12358740
- Ntrk2 (neurotrophic tyrosine kinase, receptor, type 2): Ntrk2<tm1Bxu>/Ntrk2<tm1Bxu> PMID:21192928
- Adcyap1 (adenylate cyclase activating polypeptide 1): Adcyap1<tm1Clw>/Adcyap1<tm1Clw> PMID:23500093
- Drd2 (dopamine receptor D2): Drd2<tm1Low>/Drd2<tm1Low> PMID:23242137
- Cx3cl1 (C-X3-C motif chemokine ligand 1): Cx3cl1<tm1Lira>/Cx3cl1<tm1Lira> PMID:16732273
- Ucp2 (uncoupling protein 2 (mitochondrial, proton carrier)): Ucp2<tm1Lowl>/Ucp2<tm1Lowl> PMID:15634780
- Slc22a3 (solute carrier family 22 (organic cation transporter), member 3): Slc22a3<tm1Dpb>/Slc22a3<tm1Dpb> PMID:22143804
- Grn (granulin): Grn<tm1.1Far>/Grn<tm1.1Far> PMID:23041626
- Park7 (Parkinson disease (autosomal recessive, early onset) 7): Park7<Gt(XE726)Byg>/Park7<Gt(XE726)Byg> PMID:17560790
- Cx3cr1 (C-X3-C motif chemokine receptor 1): Cx3cr1<tm1Litt>/Cx3cr1<tm1Litt> PMID:16732273

Identifier: MP:0011451
Synonyms: increased susceptibility to dopamine neuron neurotoxicity
Parent terms: is a increased susceptibility to neuronal excitotoxicity
